Fibroblast CL0000057
Homo sapiens, Enrichr library Azimuth Cell Types 2021

Set type: marker genes of a cell type
Resource: https://azimuth.hubmapconsortium.org/

Genes (10):
ABLIM1, ADH1B, C1R, C1S, C3, CFD, DCN, FBLN1, LUM, SLIT2
